Cell type: Mast cell, Fetal liver
Species: Mus musculus
Database: CellMarker 2.0
Cell Ontology: CL:0000097
Papers: Comparative analysis of cell lineage differentiation during hepatogenesis in humans and mice at the single-cell transcriptome level. Cell research 2020 (PMID 32690901)
Tissue: Fetal liver
Condition: normal

Marker genes (1):
- Hdc (histidine decarboxylase): experiment (PMID 32690901)
